behavioral response to cocaine
Homo sapiens, Gene Ontology annotations

Any process that results in a change in the behavior of an organism as a result of a cocaine stimulus.

Identifier: GO:0048148
Synonyms: behavioural response to cocaine
Parent terms: is a adult behavior; part of response to cocaine
Aspect: biological process
Evidence codes: IEA electronic annotation; IEP expression pattern; ISS sequence or structural similarity

Genes annotated directly (3):
- DRD3 (dopamine receptor D3): involved in, IEP PMID:8815892; ISS; IEA
- DRD2 (dopamine receptor D2): involved in, ISS
- DRD4 (dopamine receptor D4): involved in, ISS

Genes annotated directly: involved in, IEA (8):
- CARTPT (CART prepropeptide)
- FADD (Fas associated via death domain)
- FOSB (FosB proto-oncogene, AP-1 transcription factor subunit)
- HTR2A (5-hydroxytryptamine receptor 2A)
- MAPRE3 (microtubule associated protein RP/EB family member 3)
- OPRK1 (opioid receptor kappa 1)
- SLC6A4 (solute carrier family 6 member 4)
- SNCA (synuclein alpha)
